# NAD/NADP-NADH/NADPH cytosolic interconversion

Organism: Saccharomyces cerevisiae
Source: YeastCyc, ConsensusPathDB

Genes (8):
ALD6 IDP1 IDP2 IDP3 POS5 UTR1 YEF1 ZWF1
